Organism: Homo sapiens
Source: GTRD 20.06 (part 1 of 3)
Method: at least one ChIP-seq meta-cluster of the factor in the promoter, -1000 to +100 bp from the transcription start site

Bound genes (6914):
A1BG, A1BG-AS1, AAAS, AACS, AAGAB, AAMP, AANAT, AAR2, AASDHPPT, ABCA3, ABCA7, ABCB10, ABCB8, ABCB9, ABCC10, ABCC3, ABCD1, ABCD3, ABCF1, ABCF3, ABHD1, ABHD11, ABHD12, ABHD16A, ABHD17A,
ABHD18, ABHD2, ABHD3, ABHD5, ABI1, ABI2, ABL1, ABLIM2, ABLIM3, ABRAXAS1, AC002310.2, AC002310.4, AC003102.1, AC004156.1, AC004803.1, AC004825.2, AC004895.1, AC004908.2, AC005229.4, AC005288.1, AC005332.1, AC005332.4, AC005342.1, AC005625.1, AC005696.1,
AC005759.1, AC005786.2, AC006058.3, AC006116.9, AC006213.2, AC006238.1, AC006483.2, AC006504.7, AC007663.3, AC007881.3, AC008403.3, AC008687.2, AC008734.2, AC008735.2, AC008738.1, AC008750.5, AC009097.4, AC009126.1, AC009133.2, AC009133.4, AC009309.1, AC009403.2, AC009961.1, AC010198.1, AC010487.3,
AC010504.1, AC010654.1, AC010761.2, AC010761.6, AC011445.2, AC011466.1, AC011481.1, AC012150.1, AC012313.7, AC013565.3, AC015726.2, AC015795.1, AC016257.1, AC016773.1, AC017083.1, AC018653.1, AC020558.1, AC020910.5, AC020922.4, AC020978.4, AC021016.3, AC021549.1, AC022007.1, AC022113.1, AC022154.1,
AC022364.1, AC022613.2, AC022784.3, AC023509.3, AC023790.2, AC024267.6, AC025262.1, AC025287.2, AC026202.2, AC026458.2, AC026471.1, AC027644.3, AC048341.2, AC061975.1, AC064801.1, AC064836.3, AC067750.1, AC067930.1, AC068418.1, AC068724.1, AC068790.6, AC069148.1, AC069185.1, AC069213.1, AC073263.2,
AC073314.1, AC073842.2, AC079447.1, AC080013.5, AC083880.1, AC084018.1, AC084018.2, AC084125.1, AC084809.1, AC087239.1, AC087289.2, AC087752.3, AC090115.1, AC090607.5, AC091045.1, AC091133.3, AC091271.1, AC092117.1, AC092119.2, AC092720.1, AC093503.1, AC093512.1, AC093904.1, AC098850.2, AC099508.1,
AC100778.2, AC100778.3, AC103724.3, AC103952.1, AC104123.1, AC104187.1, AC105137.2, AC106028.2, AC106820.4, AC110285.5, AC110285.6, AC110769.2, AC113398.2, AC114956.1, AC114956.3, AC116351.2, AC117394.2, AC118553.1, AC118755.2, AC120024.1, AC126696.1, AC126763.1, AC128687.2, AC133550.3, AC134772.1,
AC135048.3, AC135050.3, AC138207.4, AC138466.1, AC139149.1, AC142472.1, AC145124.1, AC145285.3, AC233280.1, AC233992.3, AC242426.2, AC242426.3, AC243585.2, AC244453.2, AC254629.1, ACAA1, ACACA, ACACB, ACAD8, ACAD9, ACADM, ACADS, ACADSB, ACAP1, ACAP2,
ACAP3, ACAT1, ACAT2, ACBD4, ACBD7, ACCS, ACD, ACE, ACER2, ACER3, ACLY, ACO1, ACO2, ACOT11, ACOT13, ACOT7, ACOX3, ACOXL, ACP6, ACSBG2, ACSF3, ACSL4, ACSS1, ACSS2, ACTB,
ACTG1, ACTL6A, ACTN1, ACTN1-DT, ACTN2, ACTN3, ACTN4, ACTR10, ACTR2, ACTR3, ACTR5, ACVR1, ACVR2B, ACVR2B-AS1, ACVRL1, ACYP1, ACYP2, AD000671.3, ADAM10, ADAM15, ADAM17, ADAM19, ADAM33, ADAMTS10, ADAMTSL4,
ADAMTSL5, ADAP1, ADAP2, ADAT2, ADAT3, ADCK5, ADCY9, ADD1, ADD2, ADGRA1, ADGRG6, ADGRV1, ADIPOR1, ADISSP, ADK, ADM2, ADORA2A, ADPGK, ADRA1B, ADSL, AF111167.1, AF129075.2, AF129408.1, AFF1, AFF3,
AFG1L, AFG2B, AFG3L1P, AFG3L2, AFMID, AFTPH, AGA, AGAP3, AGFG2, AGGF1, AGL, AGPAT2, AGPAT5, AGPS, AGPS-DT, AGRN, AGTPBP1, AHCTF1, AHCY, AHCYL1, AHCYL2, AHNAK2, AHRR, AHSA2P, AIDA,
AIFM2, AIRIM, AJM1, AK2, AK4, AK6, AK7, AK8, AKAP1, AKAP1-DT, AKAP11, AKAP12, AKAP2, AKAP7, AKAP8, AKAP9, AKIP1, AKIRIN1, AKIRIN2, AKR1A1, AKR1D1, AKR7A2, AKT1S1, AKT2, AKTIP,
AL008635.1, AL020996.1, AL020997.2, AL021878.2, AL023803.3, AL023881.1, AL031432.3, AL031665.2, AL031848.2, AL033528.2, AL034548.1, AL049597.2, AL049796.1, AL049840.4, AL109945.1, AL109976.1, AL118558.3, AL136172.1, AL136301.1, AL136982.7, AL137009.1, AL137856.1, AL138762.1, AL138767.1, AL138831.2,
AL139035.1, AL139384.2, AL139412.1, AL158152.2, AL158211.3, AL160313.1, AL161756.1, AL161772.1, AL161785.2, AL161785.3, AL162231.2, AL162258.2, AL162311.3, AL353771.1, AL353801.3, AL356441.1, AL356488.2, AL356859.1, AL357314.1, AL359397.1, AL359764.1, AL359878.1, AL365295.1, AL442128.2, AL450344.3,
AL450992.1, AL451085.1, AL512604.3, AL512625.2, AL513211.1, AL513320.1, AL592494.2, AL596094.1, AL645608.8, AL691403.2, AL732314.6, ALAD, ALDH16A1, ALDH1A2, ALDH1B1, ALDH1L2, ALDH3A2, ALDH4A1, ALDH6A1, ALDH7A1, ALDOA, ALDOC, ALG11, ALG12, ALG2,
ALG5, ALG9, ALKBH4, ALKBH5, ALKBH6, ALKBH7, ALMS1, ALPG, ALS2, ALYREF, AMACR, AMD1, AMER1, AMFR, AMIGO2, AMN1, AMN1-AS1, AMOT, AMOTL1, AMOTL2, AMPD2, AMZ2, AMZ2P1, ANAPC11, ANAPC15,
ANAPC16, ANAPC2, ANAPC4, ANAPC5, ANG, ANGEL2, ANK2, ANK3, ANKFY1, ANKLE2, ANKMY1, ANKRD10, ANKRD11, ANKRD12, ANKRD13B, ANKRD13D, ANKRD16, ANKRD23, ANKRD24, ANKRD27, ANKRD28, ANKRD31, ANKRD33B, ANKRD34A, ANKRD34B,
ANKRD35, ANKRD37, ANKRD39, ANKRD40, ANKRD50, ANKRD52, ANKRD54, ANKRD6, ANKRD63, ANKRD7, ANKS1A, ANKS3, ANKS6, ANLN, ANO10, ANO8, ANO9, ANP32A, ANP32B, ANXA11, ANXA2, ANXA4, ANXA5, ANXA7, AOPEP,
AP000347.2, AP000640.1, AP000781.1, AP000892.1, AP000894.4, AP000911.1, AP001062.2, AP001107.3, AP001412.1, AP001437.1, AP001453.1, AP002478.2, AP003119.3, AP003174.1, AP003419.2, AP005329.3, AP005432.2, AP006287.2, AP006621.1, AP1AR, AP1B1, AP1M1, AP1S1, AP1S2, AP2A1,
AP2B1, AP2M1, AP3B2, AP3D1, AP3M1, AP3M2, AP3S1, AP4B1, AP4M1, AP4S1, AP5M1, AP5S1, APAF1, APBB3, APC, APC2, APH1A, API5, APLF, APLP1, APOO, APOOL, APPL1, APRT, APTR,
APTX, AQR, ARAP1, ARB2A, ARC, ARF1, ARF3, ARFGAP1, ARFGAP3, ARFGEF1, ARFGEF1-DT, ARFGEF2, ARFIP1, ARG2, ARHGAP1, ARHGAP17, ARHGAP21, ARHGAP22, ARHGAP26, ARHGAP27, ARHGAP28, ARHGAP29, ARHGAP29-AS1, ARHGAP33, ARHGAP4,
ARHGAP45, ARHGAP5, ARHGEF1, ARHGEF10, ARHGEF11, ARHGEF16, ARHGEF18, ARHGEF19, ARHGEF2, ARHGEF2-AS2, ARHGEF28, ARHGEF3, ARID1A, ARID1B, ARID4B, ARID5A, ARIH1, ARL13B, ARL2BP, ARL3, ARL4A, ARL5B, ARL6, ARL6IP1, ARL6IP4,
ARL8B, ARMC10, ARMC2, ARMC5, ARMC8, ARMH1, ARMH3, ARMH4, ARPC1B, ARPC4, ARPC4-TTLL3, ARPC5L, ARPP19, ARRB1, ARRDC1, ARSA, ART5, ARTN, ASAH1, ASAP1, ASAP3, ASB1, ASB16-AS1, ASB6, ASCC1,
ASCC3, ASF1A, ASH2L, ASL, ASNS, ASPH, ASPHD1, ASPSCR1, ASTE1, ASTL, ASXL1, ASXL2, ATAD1, ATAD2, ATAD2B, ATAD3A, ATAD3B, ATE1, ATF2, ATF3, ATF4, ATF6B, ATF7, ATF7-NPFF, ATG101,
ATG12, ATG13, ATG16L2, ATG2A, ATG3, ATG4B, ATG4C, ATG4D, ATG5, ATIC, ATL1, ATL2, ATM, ATN1, ATOSB, ATP12A, ATP13A2, ATP13A3, ATP13A4, ATP1B1, ATP1B3, ATP23, ATP2A1, ATP2A1-AS1, ATP2A3,
ATP2B1, ATP2C1, ATP4A, ATP5F1A, ATP5F1C, ATP5F1E, ATP5ME, ATP5MF, ATP5MF-PTCD1, ATP5MJ, ATP5PD, ATP6AP1, ATP6AP1-DT, ATP6V0A1, ATP6V0C, ATP6V0E1, ATP6V0E2, ATP6V0E2-AS1, ATP6V1D, ATP6V1E1, ATP6V1G2, ATP6V1G2-DDX39B, ATP7B, ATP8A1, ATP8B1,
ATP8B2, ATP8B3, ATP9B, ATPAF1, ATRAID, ATRN, ATXN10, ATXN1L, ATXN2, ATXN2L, ATXN3, ATXN7, AUNIP, AUP1, AURKAIP1, AUTS2, AVL9, AVPI1, AVPR2, AXIN1, AZI2, AZIN1, AZIN2, B3GALNT2, B3GALT4,
B3GALT9, B3GAT3, B3GLCT, B3GNT4, B3GNT8, B4GALNT4, B4GALT1, B4GALT1-AS1, B4GALT3, B4GALT4, B4GALT5, B4GALT7, B9D1, B9D2, BACH2, BAD, BAG1, BAG3, BAG5, BAG6, BAIAP2L1, BAK1, BANF1, BANP, BAP1,
BATF3, BAZ1A-AS1, BAZ1B, BAZ2A, BBIP1, BBLN, BBS1, BCAP31, BCAR1, BCAR3, BCAS3, BCAT2, BCDIN3D, BCKDHA, BCKDHB, BCKDK, BCL10, BCL2L1, BCL2L11, BCL2L12, BCL2L13, BCL2L2, BCL2L2-PABPN1, BCL3, BCL6B,
BCL7B, BCL7C, BCL9, BCS1L, BEND3, BEND6, BEX4, BHLHA15, BHLHE40, BHLHE40-AS1, BICC1, BICD1, BICDL1, BICRA, BICRA-AS2, BICRAL, BID, BIRC5, BIRC6, BLMH, BLOC1S1, BLOC1S2, BLOC1S5, BLOC1S5-TXNDC5, BLTP1,
BLTP2, BLZF1, BMAL2, BMP7, BMP8A, BMP8B, BMPR1A, BMPR2, BNIP2, BNIP3, BNIP3L, BORA, BORCS5, BORCS7, BORCS8, BPHL, BPNT2, BPTF, BRCA2, BRD2, BRD3, BRD3OS, BRD9, BRF1, BRI3,
BRIX1, BRME1, BRMS1L, BROX, BRPF1, BRSK2, BRWD1, BSCL2, BSG, BSPRY, BTBD1, BTBD10, BTBD3, BTBD9, BTD, BTG3, BX284668.6, BX323046.1, BYSL, BZW1, C11orf24, C11orf91, C12orf57, C12orf75, C12orf76,
C14orf132, C15orf40, C16orf86, C16orf95, C16orf95-DT, C17orf100, C17orf114, C17orf67, C17orf75, C18orf32, C19orf12, C19orf38, C19orf47, C1GALT1, C1GALT1C1, C1orf159, C1orf21, C1orf21-DT, C1orf220, C1orf52, C1orf87, C1QL1, C1QL4, C20orf96, C21orf58,
C2CD3, C2orf15, C2orf72, C2orf76, C2orf92, C3orf38, C3orf52, C4orf36, C5orf24, C5orf34, C5orf52, C6orf120, C6orf136, C6orf52, C6orf89, C7orf25, C8G, C8orf33, C8orf48, C8orf82, C8orf88, C9orf163, C9orf43, CA11, CA5B,
CA5BP1, CAB39, CAB39L, CABIN1, CABYR, CACNA2D3, CACNA2D4, CACNB3, CACTIN, CACUL1, CACYBP, CAD, CADM1, CALCOCO1, CALCOCO2, CALM1, CALM3, CALU, CAMK4, CAMKK1, CAMKK2, CAMKMT, CAMSAP1, CAND1, CAND2,
CANT1, CANX, CAP1, CAP1P2, CAP2, CAPN1, CAPN1-AS1, CAPN10, CAPN10-DT, CAPN12, CAPN15, CAPN5, CAPNS1, CAPRIN2, CAPZA1, CAPZA2, CARD10, CARD8, CARHSP1, CARHSP1-DT, CARM1, CARMIL1, CARMIL2, CARMIL3, CARS1,
CARS2, CASC2, CASC3, CASK, CASKIN2, CASP3, CASP7, CASP8, CASP8AP2, CASP9, CAST, CASTOR1, CASTOR3P, CASZ1, CAT, CATSPER2P1, CATSPERE, CATSPERG, CAV1, CAVIN1, CBL, CBLL1, CBLN3, CBR1, CBR3-AS1,
CBX2, CBX3, CBX4, CBX5, CBX8, CC2D1A, CC2D1B, CC2D2B, CCAR2, CCDC107, CCDC12, CCDC121, CCDC122, CCDC127, CCDC138, CCDC14, CCDC15, CCDC167, CCDC18, CCDC186, CCDC188, CCDC24, CCDC28A, CCDC28A-AS1, CCDC3,
CCDC42, CCDC47, CCDC57, CCDC59, CCDC6, CCDC61, CCDC68, CCDC71L, CCDC77, CCDC8, CCDC82, CCDC85A, CCDC85C, CCDC86, CCDC88A, CCDC9, CCDC91, CCDC92, CCDC92B, CCDC97, CCDC9B, CCHCR1, CCM2, CCM2L, CCN2,
CCNA1, CCNA2, CCNB1, CCND3, CCNDBP1, CCNE1, CCNE2, CCNF, CCNJ, CCNJL, CCNK, CCNL1, CCNL2, CCNT1, CCNT2, CCNY, CCP110, CCSAP, CCSER1, CCSER2, CCT2, CCT8, CD101-AS1, CD164, CD164L2,
CD19, CD276, CD2AP, CD2BP2, CD320, CD46, CD55, CD58, CD81, CD81-AS1, CD82, CD99, CDC14B, CDC16, CDC20, CDC20-DT, CDC23, CDC27, CDC34, CDC37, CDC40, CDC42, CDC42BPA, CDC42EP1, CDC42EP2,
CDC42EP4, CDC42SE2, CDC45, CDC50A, CDC7, CDC73, CDCA2, CDCA3, CDCA4, CDCA5, CDCA7, CDCA7L, CDCA8, CDH1, CDH15, CDHR2, CDIP1, CDK10, CDK13, CDK16, CDK19, CDK4, CDK5R1, CDK7, CDK9,
CDKL1, CDKL2, CDKL5, CDKN1A, CDKN2AIP, CDKN2B, CDKN2C, CDKN2D, CDPF1, CDR2, CDR2-DT, CDRT15P3, CDS1, CDS2, CDT1, CDV3, CDYL, CDYL-AS1, CEACAM7, CEBPA, CEBPA-DT, CEBPB, CEBPG, CECR2, CELF1,
CELF2, CELF5, CELF6, CELSR1, CEMIP, CEMP1, CENATAC, CEND1, CENPBD1P, CENPH, CENPO, CENPQ, CENPS, CENPS-CORT, CENPT, CENPW, CEP104, CEP112, CEP120, CEP131, CEP15, CEP164, CEP170, CEP20, CEP250,
CEP41, CEP55, CEP57, CEP57L1, CEP68, CEP72, CEP78, CEP85, CEP85L, CEP89, CEP95, CERCAM, CERS5, CERS6, CERT1, CFAP161, CFAP184, CFAP20, CFAP20DC, CFAP210, CFAP221, CFAP263, CFAP298, CFAP298-TCP10L, CFAP410,
CFAP58, CFAP58-DT, CFAP97, CFAP99, CFL1, CFL1P1, CFL2, CFLAR, CGB7, CGGBP1, CGN, CGRRF1, CHAC1, CHAF1A, CHAF1B, CHAMP1, CHCHD10, CHCT1, CHD1L, CHD2, CHD3, CHD7, CHD9, CHDH, CHID1,
CHKA, CHKB, CHKB-CPT1B, CHKB-DT, CHML, CHMP1A, CHMP1B, CHMP3, CHMP4A, CHMP4B, CHMP5, CHP1, CHPF, CHRAC1, CHRNA4, CHRNA5, CHRNE, CHST6, CHST7, CHSY1, CHTF18, CHTOP, CHUK, CHURC1, CHURC1-FNTB,
CIAO1, CIB1, CIB2, CILP2, CIMIP6, CIP2A, CIPC, CIRBP, CISD1, CISD3, CIT, CITED4, CIZ1, CKAP2L, CKAP5, CKB, CKS2, CLBA1, CLCC1, CLCN6, CLCNKA, CLDN23, CLDN6, CLIC1, CLIC4,
CLK3, CLK4, CLMB, CLN6, CLN8, CLN8-AS1, CLP1, CLPB, CLPP, CLPSL2, CLPTM1, CLPX, CLTA, CLTC, CLTCL1, CLUH, CLYBL, CMBL, CMPK1, CMTM3, CMTM4, CMTR1, CNDP2, CNEP1R1, CNGA1,
CNGA4, CNIH1, CNIH3, CNIH3-AS2, CNIH4, CNKSR1, CNKSR3, CNN3, CNNM3, CNNM4, CNOT10, CNOT11, CNOT12, CNOT4, CNOT6L, CNOT8, CNOT9, CNPPD1, CNPY2, CNTNAP2, COA7, COA8, COASY, COBLL1, COG2,
COIL, COL1A1, COL24A1, COL25A1, COL25A1-DT, COL4A3, COL4A4, COL5A1, COL5A3, COL6A1, COL6A2, COLGALT1, COMMD2, COMMD4, COMMD5, COMMD8, COMT, COMTD1, COPA, COPS3, COPS4, COPS5, COPZ1, COQ10B, COQ2,
COQ5, COQ6, COQ8B, CORO1A, CORO1C, CORO2A, CORO7, CORO7-PAM16, COSMOC, COX15, COX5A, COX6A1, COX7A2L, CPAMD8, CPAP, CPB2-AS1, CPEB1, CPEB1-AS1, CPEB2, CPEB2-DT, CPEB4, CPED1, CPLANE2, CPM, CPPED1,
CPQ, CPSF1, CPSF3, CPT1C, CPT2, CRACR2A, CRBN, CRCP, CREB3, CREB3L2, CREB5, CREBL2, CREBRF, CREBZF, CRELD2, CRHR1, CRIP1, CRIP2, CRIP3, CRK, CRKL, CRLF3, CROCCP3, CRTAP, CRTC2,
CRY2, CRYBG1, CRYBG2, CRYBG3, CRYM, CRYZ, CRYZL1, CS, CSE1L-DT, CSGALNACT1, CSGALNACT2, CSGALNACT2-DT, CSK, CSNK1D, CSNK1E, CSNK1G1, CSNK1G2, CSNK1G2-AS1, CSNK2A2, CSNK2B, CSPG5, CSPP1, CSRNP1, CSRNP2, CSRP2,
CST3, CSTB, CT75, CTBP2, CTCF, CTDNEP1, CTDSP1, CTDSP2, CTDSPL2, CTH, CTNNB1, CTNNBIP1, CTNS, CTPS1, CTSH, CTSV, CTTN, CTTNBP2, CUEDC2, CUL1, CUL3, CUL5, CUL7, CUTC, CUX1,
CXADR, CXCL1, CXCL3, CXorf38, CXXC1, CYB561D1, CYB561D2, CYB5R1, CYB5R4, CYBA, CYBC1, CYCS, CYFIP1, CYLD, CYP1B1, CYP2J2, CYP2S1, CYP2U1, CYP39A1, CYP46A1, CYP4V2, CYP51A1, CYP51A1-AS1, CYRIB, CYSTM1,
CYTH3, CZIB, CZIB-DT, DAD1, DAG1, DALRD3, DANCR, DAP, DAPK1, DAPK3, DARS1, DAXX, DAZAP1, DBF4, DBI, DBIL5P, DBN1, DBNDD2, DBNL, DBP, DBR1, DCAF11, DCAF13, DCAF15, DCAF17,
DCAF4, DCAF6, DCAKD, DCK, DCLK2, DCLRE1A, DCLRE1B, DCP1A, DCP1B, DCP2, DCPH1, DCTN1, DCTN2, DCTN6, DCTN6-DT, DCUN1D1, DCUN1D2, DCUN1D4, DCUN1D5, DCXR, DCXR-DT, DDA1, DDAH2, DDB2, DDHD2,
DDI2, DDIT3, DDOST, DDX21, DDX3X, DDX41, DDX42, DDX46, DDX5, DDX51, DDX54, DDX59, DDX59-AS1, DDX6, DECR2, DEDD2, DELE1, DENND1B, DENND2B, DENND2C, DENND3, DENND3-AS1, DENND4A, DENND6A-DT, DENR,
DEPDC5, DERA, DESI2, DET1, DFFB, DGCR2, DGCR6L, DGCR8, DGKE, DGLUCY, DGUOK, DHCR24, DHCR7, DHCR7-DT, DHDDS, DHODH, DHRS1, DHRS11, DHRS12, DHRS13, DHRS4, DHRS4-AS1, DHTKD1, DHX30, DHX34,
DHX35, DHX37, DHX58, DHX9, DIABLO, DIAPH1, DICER1, DICER1-AS1, DIDO1, DIP2A, DIPK1B, DIPK2A, DIS3, DIXDC1, DKC1, DKFZP434A062, DKKL1, DLAT, DLD, DLG1, DLG2, DLG4, DLG5, DLGAP4, DLGAP4-AS1,
DLGAP5, DLL3, DLL4, DLX4, DMKN, DMPK, DMRTC2, DMWD, DNAAF1, DNAAF19, DNAAF3, DNAAF8, DNAAF9, DNAH11, DNAH14, DNAH2, DNAI1, DNAI4, DNAJA1, DNAJA2, DNAJA2-DT, DNAJB1, DNAJB12, DNAJB2, DNAJB4,
DNAJB5, DNAJB5-DT, DNAJB6, DNAJC1, DNAJC10, DNAJC13, DNAJC16, DNAJC17, DNAJC2, DNAJC21, DNAJC27, DNAJC27-AS1, DNAJC3, DNAJC3-DT, DNAJC5, DNAJC7, DNAJC9, DNAJC9-AS1, DNAL4, DNASE2, DNLZ, DNM1, DNM1L, DNM2, DNMBP,
DNTTIP1, DOC2A, DOCK4, DOCK5, DOCK6, DOCK7, DOCK7-DT, DOK1, DOK4, DOLK, DONSON, DOP1B, DPCD, DPF1, DPF3, DPH1, DPH3, DPH5, DPY19L2P2, DPY19L3, DPY19L3-DT, DPY19L4, DPYD, DPYSL2, DPYSL3,
DPYSL4, DR1, DRC10, DRC4, DRC5, DRG1, DRG2, DSCC1, DSE, DSG2, DSN1, DSP, DSP-AS1, DST, DSTYK, DTD1, DTD2, DTL, DTWD1, DTX1, DTX3L, DUS1L, DUSP1, DUSP10, DUSP16,
DUSP18, DUSP22, DUSP3, DUSP5, DUSP6, DUSP7, DUT, DVL2, DXO, DYNC1H1, DYNC1I1, DYNC1I2, DYNC1LI1, DYNC1LI2, DYNC1LI2-DT, DYNC2H1, DYNC2I1, DYNC2I2, DYNLL1, DYNLT1, DYNLT2, DYNLT2B, DYNLT3, DYRK1A, DYRK1B,
DYRK2, DYRK3, DZANK1, DZIP3, E2F1, E2F3, E2F6, E2F7, E2F8, E4F1, EARS2, EBAG9, EBF4, EBLN3P, EBNA1BP2, EBPL, ECD, ECE1, ECI1, EDA, EDARADD, EDC3, EDC4, EDEM1, EEA1,
EEF1A1, EEF1A1P23, EEF1AKMT3, EEF1E1, EEF2, EEF2KMT, EEIG1, EEIG2, EEPD1, EFCAB12, EFCAB14, EFEMP2, EFHB, EFHC1, EFHD2, EFL1, EFNA3, EFNB2, EFNB3, EFTUD2, EGFL7, EGFLAM, EGLN2, EGLN3, EGR1,
EHBP1, EHD1, EHHADH, EHMT1, EI24, EIF1, EIF1AD, EIF1AX, EIF2A, EIF2AK4, EIF2B1, EIF2B4, EIF2D, EIF2S1, EIF2S3, EIF3K, EIF3M, EIF4A1, EIF4A3, EIF4E2, EIF4EBP1, EIF4ENIF1, EIF4H, EIF5A, EIF5A2,
EIPR1, ELAC2, ELF1, ELF2, ELK4, ELL, ELMO2, ELMO3, ELMOD2, ELOA, ELOB, ELOVL1, ELOVL2, ELOVL2-AS1, ELOVL7, ELP3, ELP5, EMB, EMBP1, EMC3, EMC9, EMD, EME1, EME2, EML2,
EML2-AS1, EML4, EML6, EMP2, EMP3, ENC1, ENDOG, ENDOV, ENKD1, ENKUR, ENO1, ENO1-AS1, ENO3, ENOPH1, ENPP1, ENPP5, ENSG00000064489, ENSG00000111671, ENSG00000111780, ENSG00000111850, ENSG00000112541, ENSG00000116957, ENSG00000119812, ENSG00000124224, ENSG00000124593,
ENSG00000130703, ENSG00000139323, ENSG00000141858, ENSG00000141979, ENSG00000144785, ENSG00000151327, ENSG00000156273, ENSG00000158169, ENSG00000159239, ENSG00000164053, ENSG00000164616, ENSG00000169093, ENSG00000170919, ENSG00000171570, ENSG00000172014, ENSG00000176222, ENSG00000176700, ENSG00000178636, ENSG00000178882, ENSG00000181222, ENSG00000182057, ENSG00000184012, ENSG00000184220, ENSG00000186184, ENSG00000186448,
ENSG00000188002, ENSG00000196096, ENSG00000197182, ENSG00000197912, ENSG00000197943, ENSG00000198211, ENSG00000198948, ENSG00000203546, ENSG00000203706, ENSG00000203761, ENSG00000203804, ENSG00000204055, ENSG00000204060, ENSG00000205534, ENSG00000205794, ENSG00000206828, ENSG00000213160, ENSG00000213888, ENSG00000213904, ENSG00000213999, ENSG00000214347, ENSG00000214433, ENSG00000215154, ENSG00000215156, ENSG00000215158,
ENSG00000215447, ENSG00000215464, ENSG00000215878, ENSG00000217801, ENSG00000220804, ENSG00000223473, ENSG00000223478, ENSG00000223508, ENSG00000223635, ENSG00000223653, ENSG00000223734, ENSG00000223745, ENSG00000223791, ENSG00000223797, ENSG00000223799, ENSG00000224043, ENSG00000224086, ENSG00000224441, ENSG00000224467, ENSG00000224616, ENSG00000224647, ENSG00000224988, ENSG00000225138, ENSG00000225675, ENSG00000225880,
ENSG00000225975, ENSG00000226200, ENSG00000226211, ENSG00000226314, ENSG00000226419, ENSG00000226465, ENSG00000226803, ENSG00000226853, ENSG00000226864, ENSG00000226912, ENSG00000227492, ENSG00000227540, ENSG00000227702, ENSG00000228201, ENSG00000228265, ENSG00000228327, ENSG00000228485, ENSG00000228782, ENSG00000228791, ENSG00000228801, ENSG00000229291, ENSG00000229539, ENSG00000229666, ENSG00000229715, ENSG00000229766,
ENSG00000229947, ENSG00000230021, ENSG00000230091, ENSG00000230415, ENSG00000230555, ENSG00000230641, ENSG00000230658, ENSG00000230866, ENSG00000230955, ENSG00000231160, ENSG00000231294, ENSG00000231304, ENSG00000231770, ENSG00000231856, ENSG00000231991, ENSG00000232098, ENSG00000232352, ENSG00000232445, ENSG00000232504, ENSG00000233058, ENSG00000233203, ENSG00000233246, ENSG00000233483, ENSG00000233509, ENSG00000233797,
ENSG00000233806, ENSG00000233825, ENSG00000233871, ENSG00000233937, ENSG00000234062, ENSG00000234571, ENSG00000234685, ENSG00000235010, ENSG00000235042, ENSG00000235151, ENSG00000235159, ENSG00000235501, ENSG00000235790, ENSG00000235944, ENSG00000236200, ENSG00000236269, ENSG00000237276, ENSG00000237298, ENSG00000237753, ENSG00000237854, ENSG00000238045, ENSG00000238058, ENSG00000238123, ENSG00000241990, ENSG00000243766,
ENSG00000244036, ENSG00000244300, ENSG00000244513, ENSG00000244560, ENSG00000244627, ENSG00000244649, ENSG00000245281, ENSG00000245468, ENSG00000245694, ENSG00000245750, ENSG00000245910, ENSG00000246095, ENSG00000246263, ENSG00000246560, ENSG00000246877, ENSG00000246889, ENSG00000247324, ENSG00000247699, ENSG00000247735, ENSG00000248092, ENSG00000248101, ENSG00000248121, ENSG00000248235, ENSG00000248275, ENSG00000248278,
ENSG00000248668, ENSG00000248925, ENSG00000249141, ENSG00000249599, ENSG00000249650, ENSG00000249673, ENSG00000249846, ENSG00000249898, ENSG00000250299, ENSG00000250600, ENSG00000250622, ENSG00000250770, ENSG00000251161, ENSG00000251322, ENSG00000251396, ENSG00000251508, ENSG00000252211, ENSG00000253320, ENSG00000253390, ENSG00000253582, ENSG00000253618, ENSG00000253669, ENSG00000253695, ENSG00000253720, ENSG00000253917,
ENSG00000254271, ENSG00000254333, ENSG00000254348, ENSG00000254483, ENSG00000254635, ENSG00000254678, ENSG00000254692, ENSG00000254732, ENSG00000254791, ENSG00000254860, ENSG00000254929, ENSG00000255121, ENSG00000255145, ENSG00000255198, ENSG00000255236, ENSG00000255513, ENSG00000255568, ENSG00000255835, ENSG00000255872, ENSG00000255966, ENSG00000256028, ENSG00000256030, ENSG00000256073, ENSG00000256248, ENSG00000256377,
ENSG00000256500, ENSG00000256594, ENSG00000256632, ENSG00000256825, ENSG00000256950, ENSG00000257252, ENSG00000257303, ENSG00000257327, ENSG00000257341, ENSG00000257800, ENSG00000257839, ENSG00000257921, ENSG00000258017, ENSG00000258048, ENSG00000258072, ENSG00000258101, ENSG00000258186, ENSG00000258285, ENSG00000258311, ENSG00000258384, ENSG00000258633, ENSG00000258653, ENSG00000258655, ENSG00000258674, ENSG00000258677,
ENSG00000258704, ENSG00000258881, ENSG00000258924, ENSG00000258982, ENSG00000259164, ENSG00000259171, ENSG00000259215, ENSG00000259347, ENSG00000259424, ENSG00000259522, ENSG00000259595, ENSG00000259685, ENSG00000259687, ENSG00000259784, ENSG00000259788, ENSG00000259826, ENSG00000259943, ENSG00000260000, ENSG00000260007, ENSG00000260018, ENSG00000260093, ENSG00000260101, ENSG00000260219, ENSG00000260233, ENSG00000260342,
ENSG00000260352, ENSG00000260404, ENSG00000260475, ENSG00000260519, ENSG00000260526, ENSG00000260565, ENSG00000260572, ENSG00000260608, ENSG00000260657, ENSG00000260669, ENSG00000260714, ENSG00000260729, ENSG00000260735, ENSG00000260742, ENSG00000260774, ENSG00000260776, ENSG00000260778, ENSG00000260927, ENSG00000260992, ENSG00000261029, ENSG00000261067, ENSG00000261071, ENSG00000261242, ENSG00000261420, ENSG00000261423

Factor: KLF12 (KLF transcription factor 12)
